Organism: Homo sapiens
Source: Harmonizome dataset PFOCR Pathway Figure Associations 2023
Set type: pathway

Genes (13):
ACOX1, GLS2, EGFL8, FASN, PDPR, LRP6, PPARA, PANK3, LRP11, PISD, PDK4, ACSL1, ACLY

Gene set: PMC1978064__F4
MiR-103/107 and PANKs may constitute coordinated transcription units with synergistic cellular effects concerning cellular acetyl-CoA levels and other metabolic pathway elements (Pathway Figure Optical Character Recognition, )
Study: PMC1978064
Link: https://pfocr.wikipathways.org/figures/PMC1978064__F4.html
